Organism: Drosophila melanogaster
Source: Gene Ontology annotations
Aspect: molecular function
Evidence codes: IDA direct assay; IEA electronic annotation

Genes annotated directly (2):
- Pal1: enables, IDA PMID:15198673; IEA
- Pal2: enables, IDA PMID:15198673; IEA

Shown not to apply (1):
- Phm (Peptidylglycine-alpha-hydroxylating monooxygenase): enables, IDA PMID:9006979

GO term: peptidylamidoglycolate lyase activity
Catalysis of the reaction: peptidylamidoglycolate = peptidyl amide + glyoxylate.
Identifier: GO:0004598
Parent terms: is a amidine-lyase activity; is a catalytic activity, acting on a protein
